RHBDL2
Homo sapiens, Harmonizome dataset Pathway Commons Protein-Protein Interactions

rhomboid, veinlet-like 2 (Drosophila). The protein encoded by this gene is a member of the rhomboid family of integral membrane proteins. This family contains proteins that are related to Drosophila rhomboid protein. Members of this family are found in both prokaryotes and eukaryotes and are thought to function as intramembrane serine proteases. The encoded protein is thought to release soluble growth factors by proteolytic cleavage of certain membrane-bound substrates, including ephrin B2 and ephrin B3. Two transcript variants encoding different isoforms have been found for this gene. [provided by RefSeq, Feb 2015] (NCBI Entrez Gene Database, 54933)

Link: http://www.ncbi.nlm.nih.gov/gene/54933
Set type: interacting protein
Association: protein-protein associations from low-throughput or high-throughput protein-protein interaction data
Measurement: association by data aggregation

Genes (2):
EFNB2, EFNB3
